Gene set: hsa-miR-608
Species: Homo sapiens
Database: Harmonizome dataset MiRTarBase microRNA Targets
Description: microRNA 608. microRNAs (miRNAs) are short (20-24 nt) non-coding RNAs that are involved in post-transcriptional regulation of gene expression in multicellular organisms by affecting both the stability and translation of mRNAs. miRNAs are transcribed by RNA polymerase II as part of capped and polyadenylated primary transcripts (pri-miRNAs) that can be either protein-coding or non-coding. The primary transcript is cleaved by the Drosha ribonuclease III enzyme to produce an approximately 70-nt stem-loop precursor miRNA (pre-miRNA), which is further cleaved by the cytoplasmic Dicer ribonuclease to generate the mature miRNA and antisense miRNA star (miRNA*) products. The mature miRNA is incorporated into a RNA-induced silencing complex (RISC), which recognizes target mRNAs through imperfect base pairing with the miRNA and most commonly results in translational inhibition or destabilization of the target mRNA. The RefSeq represents the predicted microRNA stem-loop. [provided by RefSeq, Sep 2009] (NCBI Entrez Gene Database, 693193)
Link: http://mirtarbase.mbc.nctu.edu.tw/php/detail.php?mirtid=MIRT005966
Set type: microRNA
Association: target gene-microRNA associations from low-throughput or high-throughput microRNA targeting studies
Measurement: association by data aggregation

Genes (3):
- CD44 (CD44 molecule (IN blood group))
- CDC42 (cell division cycle 42)
- TP53 (tumor protein p53)
